Organism: Homo sapiens
Source: Enrichr
Each entry lists genes associated with a disease.

Elongated superior cerebellar peduncle: AHI1, TMEM216, TMEM67, INPP5E, NPHP1, CSPP1
Embolism and Thrombosis: CBS, PIGA, F2, PLAT, FCGR2C, MMACHC, JAK2
Embolism, Tumor: DELEC1, TBL1XR1, MIR34A, EIF4EBP1, AFP
Embryo Disintegration: GRK2, PARG, GPX4, LIF, SLC31A1, LCMT1, UBE2N
Embryonal nuclear cataract (disorder): CRYGD, CRYGC, WFS1, CRYBA1, NHS, FTL
Embryopathies: EGR1, CAT, CHUK, PRSS8, PAEP
Emotional problems: CRP, TPH2, GSS, MTHFR, BRCA1, DRD4, SLC6A4
Empyema, Pleural: NFKBIB, NFKBIA, TNFRSF6B, SMC4, NFKBIE, SMC2
Encapsulated Thymoma: PSMD9, DCTN6, TMED7-TICAM2, IFI27, ZNRD2, TICAM2, TMED7
End stage renal disease due to hypertension: HSD11B2, KLK1, MTHFR, MYH9, APOL1
Endemic goiter: EDN1, TMSB4X, TG, DICER1, SELE
Endocardial Fibroelastosis: SLC22A5, CSRP3, NEBL, ACTN2, GJA5, TAFAZZIN, MYH7
Endocrine hypertension: HSD11B2, ADD1, SLC12A1, SLC12A2, CACNA1D, REN, ATP1A1, AGT
Endometrial Diseases: ERRFI1, CALD1, RPL36A, NR2F2, CLU, ESR1, CGA, ESR2
Endometrial Stromal Tumors: SUZ12, WT1, CCND1, MME, CTNNB1, PHF1, JAZF1
Endometrial neoplasm malignant metastatic: STMN1, KRAS, PGR, EZR, FGFR2
Endometrial stromal sarcoma, high grade: SUZ12, SMARCB1, YWHAE, CCND1, CTNNB1, BCOR, JAZF1
Endometritis: IL1A, IFNA13, IFNA1, PTEN, TLR6
Endotoxic shock: C5AR1, HLA-DRA, TNF, GC, NOS2, AQP1
Enhanced S-Cone Syndrome: GRK1, NRL, GRK7, TAAR5, NR2E3
Enlarged cisterna magna: NSD1, CACNA1A, POMT1, OFD1, OPHN1
Enlarged joints: COL2A1, SRCAP, COL11A2, TRPV4, LIFR, CHST3
Enlargement of calvarial bones: COL1A1, IDUA, COX4I2, PRKAR1A, AKT1, PTEN
Enlargement of skull bones: CA2, GJA1, TNFRSF11A, PIK3CA, TNFSF11, LRP5, SOST, TNFRSF11B
Enlargement of the ankles: SLC34A3, CYP27B1, VDR, CLCN5, CYP2R1
Enlargement of the costochondral junction: SLC34A3, CYP27B1, NOG, CYP2R1, DYM, SBDS
Enlargement of the wrists: SLC34A3, CYP27B1, VDR, CLCN5, CYP2R1, ENPP1, DMP1
Entamoeba histolytica Infection: IL5, IL1B, IL10, IL6, IFNG, IL2
Entamoebiasis: IL5, IL1B, IL10, IL6, IFNG, IL2
Enteritis due to Norovirus: ERVK-11, USP14, ATG16L1, CCL5, ERVK-19, NOD2, IL18, FUT2
Enteritis due to specified virus: DNAJA2, MIR29B2, DNAJB6, MIR29B1, DNAJC14, STX2, TRIM56, STX1A
Enthesitis: TRBV20OR9-2, CD53, ENPP1, DMP1, TNF, PHEX
Environmental Carcinogenesis: BAP1, CYP2B6, GSTM1, APEX1, CYP1A1, GSTT1, TP53
Enzymopathy: NT5E, GLB1, G6PD, NT5C3A, RPIA, TPI1, GSS
Epicanthus inversus: COLEC11, COLEC10, MASP1, PEX6, FOXL2
Epidemic keratoconjunctivitis: DSP, GJA1, TREM2, CD46, PLD3
Epidermolysis Bullosa Dystrophica: GRIP1, COL1A1, BMP1, MMP1, COL7A1, IGFBP3, ERBIN
Epidermolysis Bullosa Progressiva: COL17A1, LAMA3, LAMB3, ITGB4, LAMC2
Epidermolysis Bullosa Simplex Kobner: NAT9, KRT5, DST, ITGB4, KRT14, KLHL24, PLEC
Epidermolysis bullosa inversa dystrophica: COL17A1, LAMA3, LAMB3, ITGB4, LAMC1, LAMC2

Collection: DisGeNET
